# mir378

Organism: Homo sapiens
Source: Harmonizome dataset GeneRIF Biological Term Annotations
Set type: biological term
Association: gene-biological term associations from literature-supported statements describing functions of genes
Measurement: association by literature curation

Genes (16):
- ESRRG (estrogen related receptor gamma)
- GALNT7 (polypeptide N-acetylgalactosaminyltransferase 7)
- HMOX1 (heme oxygenase 1)
- MIR195 (microRNA 195)
- MIR215 (microRNA 215)
- MIR30E (microRNA 30e)
- MIR375 (microRNA 375)
- MIR378A (microRNA 378a)
- MIR422A (microRNA 422a)
- MIR451A (microRNA 451a)
- NPNT (nephronectin)
- PPARGC1B (PPARG coactivator 1 beta)
- SOX2 (SRY-box transcription factor 2)
- SUFU (SUFU negative regulator of hedgehog signaling)
- TUSC2 (tumor suppressor 2, mitochondrial calcium regulator)
- VIM (vimentin)
